# developmental and epileptic encephalopathy 58

Organism: Rattus norvegicus
Source: Alliance of Genome Resources disease annotations
Evidence codes: IEA electronic annotation

A developmental and epileptic encephalopathy characterized by onset in the first days or months of life of infantile spasms and refractory seizures, global developmental delay, and impaired intellectual development that has material basis in heterozygous mutation in the NTRK2 gene on chromosome 9q21.

Associated genes (1):
- Ntrk2 (neurotrophic receptor tyrosine kinase 2): implicated via orthology, IEA based on NTRK2 (Hsa)

Identifier: DOID:0080285
Synonyms: DEE58; early infantile epileptic encephalopathy 58; EIEE58
Parent terms: is a early infantile epileptic encephalopathy; is a autosomal dominant disease; is a developmental and epileptic encephalopathy
